# negative regulation of G protein-coupled receptor signaling pathway

Organism: Bos taurus
Source: Gene Ontology annotations
Aspect: biological process
Evidence codes: IBA biological aspect of ancestor; IEA electronic annotation; ISS sequence or structural similarity

Any process that stops, prevents, or reduces the frequency, rate or extent of G protein-coupled receptor signaling pathway.

Genes annotated directly (3):
- ADRB2 (adrenoceptor beta 2): involved in, ISS; IEA
- RGS7 (regulator of G protein signaling 7): involved in, ISS
- YWHAB (tyrosine 3-monooxygenase/tryptophan 5-monooxygenase activation protein beta): involved in, IEA; ISS

Genes annotated directly: involved in, IEA (9):
CXCL8, PLEK, MGRN1, DRD3, CRY1, CCL5, RPGRIP1L, GRK2, GRK3

Genes annotated directly: involved in, IBA (12):
RGS1, LOC513055, RGS5, A0A3Q1M8A7, RGS18, RGS2, RGS16, RGS19, RGS21, RGS4, RGS20, RGS13

Further genes annotated to more specific terms (25):
ACKR5, ADA, AGRP, APLP1, ARR3, ARRB1, ARRB2, ASIP, ATP2B4, BECN2, CRTC3, GRK1, GRK4, GRK6, GRK7, MRAP2, P00974, PALM, PDE2A, PDE3A, PRKCB, RNF113A, SAG, SH2B3, SNCA

Identifier: GO:0045744
Synonyms: down regulation of G-protein coupled receptor protein signaling pathway; down-regulation of G-protein coupled receptor protein signaling pathway; downregulation of G-protein coupled receptor protein signaling pathway; negative regulation of G protein coupled receptor protein signaling pathway; negative regulation of G protein coupled receptor protein signalling pathway; negative regulation of G-protein coupled receptor protein signaling pathway
Parent terms: is a regulation of G protein-coupled receptor signaling pathway; is a negative regulation of signal transduction
Regulates: negatively regulates G protein-coupled receptor signaling pathway
Child terms with annotated genes: desensitization of G protein-coupled receptor signaling pathway (11); negative regulation of opsin-mediated signaling pathway (4); negative regulation of dopamine receptor signaling pathway (2); negative regulation of adenosine receptor signaling pathway (1); negative regulation of chemokine-mediated signaling pathway (4); negative regulation of thrombin-activated receptor signaling pathway (3); negative regulation of adenylate cyclase-activating G protein-coupled receptor signaling pathway (9); G protein-coupled receptor catabolic process (1)
